microRNA set: NONMMUG019103
Species: Mus musculus
Database: miEAA, NPInter mature

microRNAs (3):
mmu-miR-7b-5p mmu-miR-186-5p mmu-miR-7a-5p
